Set: Exfoliation Syndrome
Species: Homo sapiens
Database: Enrichr library DisGeNET
Set type: genes associated with a disease
Resource: https://www.disgenet.org

Genes (22):
- AGPAT1 (1-acylglycerol-3-phosphate O-acyltransferase 1)
- APOE (apolipoprotein E)
- CACNA1A (calcium voltage-gated channel subunit alpha1 A)
- CCDC167 (coiled-coil domain containing 167)
- CCN2 (cellular communication network factor 2)
- CLU (clusterin)
- CMPK1 (cytidine/uridine monophosphate kinase 1)
- CNTNAP2 (contactin associated protein 2)
- ELN (elastin)
- LOX (lysyl oxidase)
- LOXL1 (lysyl oxidase like 1)
- LOXL1-AS1 (LOXL1 antisense RNA 1)
- LTBP2 (latent transforming growth factor beta binding protein 2)
- LYST (lysosomal trafficking regulator)
- MTHFD1 (methylenetetrahydrofolate dehydrogenase, cyclohydrolase and formyltetrahydrofolate synthetase 1)
- MTHFR (methylenetetrahydrofolate reductase)
- PML (PML nuclear body scaffold)
- POMP (proteasome maturation protein)
- RBMS3 (RNA binding motif single stranded interacting protein 3)
- TBC1D21 (TBC1 domain family member 21)
- TLCD5 (TLC domain containing 5)
- TLR4 (toll like receptor 4)
